Organism: Sus scrofa
Source: Gene Ontology annotations
Aspect: biological process
Evidence codes: IBA biological aspect of ancestor; IEA electronic annotation; IMP mutant phenotype; ISS sequence or structural similarity

Genes annotated directly (8):
- BLOC1S4 (biogenesis of lysosomal organelles complex 1 subunit 4): involved in, IBA
- ENTPD1 (ectonucleoside triphosphate diphosphohydrolase 1): involved in, IMP PMID:8996251; IEA; ISS
- FERMT3 (FERM domain containing kindlin 3): involved in, IBA; IEA
- FGA (fibrinogen alpha chain): involved in, IBA
- FGG (fibrinogen gamma chain): involved in, IBA; IEA
- PPIA (peptidylprolyl isomerase A): involved in, ISS; IEA
- TYRO3 (TYRO3 protein tyrosine kinase): involved in, ISS; IBA; IEA
- UBASH3B (ubiquitin associated and SH3 domain containing B): involved in, IBA

Genes annotated directly: involved in, IEA (9):
GATA1, ITGB3, P2RY12, PDGFRA, PEAR1, RAP2B, STXBP1, STXBP3, TUBB1

GO term: platelet aggregation
The adhesion of one platelet to one or more other platelets via adhesion molecules.
Identifier: GO:0070527
Synonyms: blood platelet aggregation
Parent terms: is a homotypic cell-cell adhesion; part of platelet activation
